# megacystis-microcolon-intestinal hypoperistalsis syndrome

Organism: Rattus norvegicus
Source: Alliance of Genome Resources disease annotations
Evidence codes: IEA electronic annotation

A syndrome that is characterized by marked dilatation of the bladder and microcolon and decreased intestinal peristalsis.

Associated genes (6):
- Myh11 (myosin heavy chain 11): implicated via orthology, IEA based on MYH11 (Hsa), myh11a (Dre)
- Myl9 (myosin light chain 9): implicated via orthology, IEA based on MYL9 (Hsa)
- Chrm3 (cholinergic receptor, muscarinic 3): implicated via orthology, IEA based on Chrm3 (Mmu)
- Actg2 (actin gamma 2, smooth muscle): implicated via orthology, IEA based on ACTG2 (Hsa), Actg2 (Mmu)
- Mylk (myosin light chain kinase): implicated via orthology, IEA based on MYLK (Hsa)
- Lmod1 (leiomodin 1): implicated via orthology, IEA based on LMOD1 (Hsa), Lmod1 (Mmu), lmod1a (Dre)

Identifier: DOID:0060610
Synonyms: Berdon syndrome; idiopathic intestinal pseudoobstruction; infantile visceral myopathy; megacystis-microcolon-intestinal hypoperistalsis syndrome, MMIH; megaduodenum and/or megacystis; MMIH
Parent terms: is a intestinal pseudo-obstruction; is a syndrome; is a Familial Visceral Myopathy; is a Multiple Abnormalities
